Transcription factor: ZSCAN2 (zinc finger and SCAN domain containing 2)
Species: Homo sapiens
Database: ChEA3 tissue library, innate immunity
Content: genes co-expressed with the factor in samples of this tissue

Co-expressed genes (300):
RP11-114H23.3, RP11-236F9.2, RP11-208G20.2, PRSS8, RP3-348I23.3, APOH, APOBEC3G, TPO, AAAS, RP4-778K6.1, TYRO3P, TAS2R64P, MON1A, ODCP, ZBED2, SEPTIN14P19, SPACA9, AAGAB, RPL7P52, VN1R2, CCR9, EXOSC10, ZIM3, TP53AIP1, PCDHGA5,
CLDN19, HNRNPKP3, CXCR3, NPM1P19, ANKRD55, ADAMTS13, BOLA2P3, COX7BP2, RP5-1003J2.4, RP11-208G20.3, XIRP2, RP11-552J9.14, LARP7P4, FGFR3P5, CSN1S2AP, RP11-621H8.1, RP11-346C16.6, OR4A46P, OCM, RP11-344N17.13, MRPS21P2, OR2G3, RP11-508N12.3, MRGPRE, RP11-44K6.5,
RP11-57A24.2, CTC-412M14.5, LY6G6F, AC093166.1, RPL7P29, MKRN6P, RP11-57G10.1, MTND1P35, RP11-347C12.12, CNN2P2, ADAM1A, CAMKMT, BICDL1, RP11-15E1.6, RP11-59O2.1, TSEN2, RP11-30L15.4, RP11-578F21.3, SEPTIN7P6, RPS17P13, ZNF613, CLRN1, PDLIM1P1, RPL7P31, CCDC190,
DUX4L34, RPL6P7, RP11-381O7.3, PRELID1P3, NUCLEOLINP1, RP11-927P21.12, NAP1L4P1, RP1-168P16.3, MYO1H, RP11-317N8.4, RP3-467N11.2, KRT18P5, ZNF541, FP325317.1, RS1, ACTR3C, RP11-494K3.2, STMND1, C3orf49, RP11-449H3.1, AKR1B1P7, TIGIT, ADRB3, RP11-457K10.2, PMPCAP1,
RP1-179N16.3, RPL26P35, RPSAP10, RP11-527L4.9, SPMIP8, AC005176.2, SPEF2, SEPTIN14P8, RP11-571F15.2, PCDHB19P, APOOP5, DCLRE1CP1, NDUFA3P2, TRAJ37, GUSBP4, AC007790.4, RP11-417N10.5, VCAM1, TRAJ39, RP11-972K6.1, SNRPCP19, CRIPTOP6, SACK1D, GS1-259H13.7, PRAMEF20,
RP11-777B9.4, TRAT1, NPAP1P2, SLC25A39P2, RP11-856M7.8, GPR149, RP11-63N3.2, NR2E3, OFD1P5Y, NUTF2P5, TRAV34, TRAV26-2, C16orf78, FAM86KP, RPL23AP11, GOLGA2P6, WDR82P1, RP11-1G11.2, CTD-2561J22.1, CEP76, AC018463.4, TRBJ1-1, PRPSAP2, YY1P1, P2RY8,
AC079305.5, AC092798.2, RP11-124D2.7, TRAV21, ALG1L1P, CTD-2218G20.1, AC005077.8, FAM221B, ATP5F1CP1, HERC2P7, TRBJ1-3, RP11-617J18.1, RP11-164H5.1, TBCCD1, RP11-480I12.9, NRBF2P5, AC006042.8, SPATA24, FTLP14, CRTAM, RP11-545M17.3, RP11-467L19.8, RP11-313M3.1, ZNF287, GAPDHP24,
RSU1P2, ZNF257, GPR19, RAET1G, RPL35AP32, RP11-618P13.1, AC105402.3, ATP5PBP1, RFESD, RP11-252P18.1, CENPS-CORT, EPHA6, LDHAP2, RP11-305B6.1, RPS3AP47, MRPS31, GPR174, MAP2K4P1, TRAF2, MYL10, COLEC11, GPKOW, MED12L, AC024937.6, CTD-2245F17.3,
SAP18P3, NIP7P3, RPS23P6, RP11-21G15.1, RP11-126F18.2, TRBV7-3, RBM41, AC017083.2, TRGV10, HLA-DQB2, ARL17B, ANO3, RP5-1099D15.1, RPS7P11, TRBJ1-2, RPL23AP32, RP4-742C19.12, TRBJ1-4, TAMM41, AC007000.10, RPS26P8, RP11-5N19.3, ZNF234, BPIFB9P, SDR42E1,
TFF2, NPM1P6, ZFP64, YIPF7, RP11-501C14.7, ZNF573, ZNF19, RP11-170M17.2, NIFKP3, TRBJ1-6, PRKCQ, ZNF433, AC013264.1, GNG8, CEACAM22P, RPL13P2, CCR6, CYP2F1, RPL12P16, TTF2, RNF207, NUFIP1, GRHL3, CLEC16A, POLR3A,
ZNF564, MOV10L1, RPL12P8, BX255923.2, RDM1, TFR2, TTC5, GPR82, AC009237.8, TASP1, C6orf141, RP11-403F21.4, AC010886.2, ST6GALNAC1, PARN, LRRC37A2, AC092835.2, SMPDL3B, AC138649.1, EEF1A1P26, E2F3P2, AMER3, MPZL3, TMEM39B, MAPDA,
NBR2, CCDC142, SAE1, H2AC25, VMAC, S100B, HYAL4, WDR55, ALPP, SMIM18, RP4-814D15.2, INPP5B, DOLPP1, MST1L, SLC36A2, PMS2P6, KLRC1, AC136289.1, KATNBL1P6, COQ5, GABRR3, TMEM131L, EEFSEC, RPL7AP34, LGALS9C
